# ASB13

Organism: Homo sapiens
Source: miEAA, NPInter mature

microRNAs (9):
- hsa-miR-362-3p
- hsa-miR-329-3p
- hsa-miR-514a-3p
- hsa-miR-539-5p
- hsa-miR-1228-3p
- hsa-miR-3194-5p
- hsa-miR-615-3p
- hsa-miR-181b-3p
- hsa-miR-514b-3p
